Astrocyte Hippocampus Mouse
Mus musculus, Enrichr library CellMarker 2024

Set type: marker genes of a cell type
Resource: http://bio-bigdata.hrbmu.edu.cn/CellMarker/

Genes (19):
Aqp4, Ascl1, Ctsb, Fam107a, Frzb, Gfap, Ggta1, Gja1, Gsn, Id1, Luzp2, Mfge8, Myoc, Ogt, Id3, Osmr, Slc7a10, Unc13c, Vim
